# Kidney Function - Distal Convoluted Tubule

Organism: Rattus norvegicus
Source: SMPDB, Enrichment Map gene sets
Note: members projected from human orthologs

Genes (17):
- Aqp2 (aquaporin 2)
- Aqp3 (aquaporin 3 (Gill blood group))
- Atp1a1 (ATPase Na+/K+ transporting subunit alpha 1)
- Atp1a2 (ATPase Na+/K+ transporting subunit alpha 2)
- Atp1a3 (ATPase Na+/K+ transporting subunit alpha 3)
- Atp1a4 (ATPase Na+/K+ transporting subunit alpha 4)
- Atp1b1 (ATPase Na+/K+ transporting subunit beta 1)
- Atp1b2 (ATPase Na+/K+ transporting subunit beta 2)
- Atp1b3 (ATPase Na+/K+ transporting subunit beta 3)
- Atp4a (ATPase H+/K+ transporting subunit alpha)
- Atp4b (ATPase H+/K+ transporting subunit beta)
- Clcnkb (chloride voltage-gated channel Kb)
- Fxyd2 (FXYD domain-containing ion transport regulator 2)
- Ren (renin)
- Slc12a3 (solute carrier family 12 member 3)
- Slc8a1 (solute carrier family 8 member A1)
- Trpv5 (transient receptor potential cation channel, subfamily V, member 5)

Identifier: SMP0121012
